Organism: Drosophila melanogaster
Source: Gene Ontology annotations
Aspect: biological process
Evidence codes: IMP mutant phenotype

Genes annotated directly (3):
- egr (eiger): acts upstream of, IMP PMID:32715522
- grnd (grindelwald): acts upstream of, IMP PMID:32715522
- Tace (tace): acts upstream of, IMP PMID:32715522

GO term: negative regulation of reactive oxygen species biosynthetic process
Any process that stops, prevents or reduces the frequency, rate or extent of reactive oxygen species biosynthetic process.
Identifier: GO:1903427
Synonyms: down regulation of reactive oxygen species anabolism; down regulation of reactive oxygen species biosynthesis; down regulation of reactive oxygen species biosynthetic process; down regulation of reactive oxygen species formation; down regulation of reactive oxygen species synthesis; down-regulation of reactive oxygen species anabolism
Parent terms: is a negative regulation of biosynthetic process; is a regulation of reactive oxygen species biosynthetic process; is a negative regulation of reactive oxygen species metabolic process
Regulates: negatively regulates reactive oxygen species biosynthetic process
